# ZNF532

Organism: Homo sapiens
Source: miEAA, NPInter mature

microRNAs (14):
hsa-miR-302d-3p hsa-miR-302a-3p hsa-miR-520e-3p hsa-miR-372-3p hsa-miR-520b-3p hsa-miR-302c-3p hsa-miR-4269 hsa-miR-373-3p hsa-miR-302b-3p hsa-miR-302e hsa-miR-520a-3p hsa-miR-520d-3p hsa-miR-3127-5p hsa-miR-520c-3p
